# SMARCA1 human tf ARCHS4 coexpression

Organism: Homo sapiens
Source: Enrichr library ARCHS4 TFs Coexp
Set type: genes whose expression correlates most with the named gene across public RNA-seq samples
Resource: http://amp.pharm.mssm.edu/archs4

Genes (299):
A1CF, ABCC2, ABCD3, ABI2, ACLY, ACSL3, ACSL4, ACSS3, ADAM9, ADAMTS9, ADGRA3, ADGRL2, ADH5, AGT, AHSG, AJUBA, AK4, ALAD, ALDH3A2, AMOTL1, ANKRD50, ANOS1, APOB, APOH, ARHGAP42,
ARMCX2, ASPH, ATRN, BBX, BCAT1, BEX1, BEX3, BMPR1A, BPIFB2, BPNT2, C2CD2, CACHD1, CALD1, CALU, CASK, CBX5, CCKBR, CCNG1, CDC42BPA, CDH11, CDH2, CDK16, CFI, CHST3, CKAP4,
CKAP5, CLIC4, CNN3, COL27A1, COL2A1, COL4A5, COL4A6, COL5A2, CPE, CSNK2A1, CTNNB1, CTPS2, CUL4B, CUL7, CYP11A1, CYP51A1, DBN1, DHCR24, DLG5, DOCK1, DPYSL3, DSTN, DUSP9, DZIP1, DZIP3,
EHBP1, EIF4G3, EML4, ENAH, EPB41L2, EPB41L5, F10, F5, FAM114A1, FAM169A, FAP, FARP1, FAT1, FERMT2, FGD1, FGFR1, FKBP10, FKBP14, FMNL2, FNBP1L, FNDC3B, FRAS1, FREM1, FST, FSTL1,
FUBP3, FZD7, GATA6, GCG, GPC3, GPC6, GPX8, GRAMD1B, GYG2, HACD3, HIF1A, HLTF, HMGA2, HMGCR, HMGCS1, HS2ST1, HSD11B1, HSD17B12, HSD17B4, HSD3B2, HSP90B1, HSPG2, IDH1, IGF1R, IGF2,
IGF2BP1, IGF2BP2, IGF2BP3, IGSF1, IL17RD, IL6ST, INHA, IPO7, ISL1, ITGAV, ITGB1, ITIH2, ITSN1, JCAD, KIF13B, KIRREL1, KLHL4, LAMB1, LAMB2, LAMC1, LAPTM4A, LAPTM4B, LDB2, LGR4, LMAN1,
LRCH2, LRP6, LRRC42, LRRN1, LSS, MAGED1, MAGED2, MAGED4B, MAGI1, MAN2A1, MAP4K4, MATN3, MCFD2, MDK, MEST, MFAP2, MGARP, MIA2, MIB1, MORF4L1, MORF4L2, MPDZ, MRO, MSMO1, MYEF2,
MYH10, MYO1B, NAA20, NCKAP1, NID1, NINL, NIPSNAP1, NOMO1, NR5A1, OBSL1, OCRL, OSMR, P3H2, P4HA1, PABPC4L, PALLD, PAM, PCDHGB6, PCSK2, PCYOX1, PDIA6, PEG10, PEG3, PFN2, PHLDB2,
PLEKHA8, PLOD2, PLS3, PRKCI, PRKX, PRTG, PTK2, PTK7, PTPN13, PTPRG, PTPRK, PWWP3B, RAB23, RAB3B, RAI14, RASSF8, RBFOX2, RCN1, RDX, RELN, RHOBTB3, RHOU, ROBO1, RTL9, RYK,
SALL2, SC5D, SCARB1, SCD, SCG2, SCG5, SCRN1, SDC2, SDK1, SEC23A, SEMA3A, SEMA4G, SEPTIN10, SEPTIN11, SEPTIN2, SERPINA11, SERPINA5, SERPIND1, SERPINF1, SERPINH1, SFRP1, SGCB, SGCE, SLC25A13, SLC30A8,
SLC38A2, SLC39A10, SLC39A14, SLC47A1, SMARCA5, SMLR1, SMO, SNRPN, SPARC, SQLE, SSB, STARD4, STRN3, TAB3, TCAF1, TCAF1P1, TCEAL8, TCEAL9, TEAD1, TEAD2, TENM3, TJP1, TM4SF4, TMEFF1, TMEM200A,
TMEM245, TMEM47, TNPO1, TP53BP1, TRIM24, TRIM71, TSPAN12, TSPAN6, TTR, TUSC3, UBA1, UBFD1, UGP2, USO1, USP22, VANGL2, WLS, WWC2, YAP1, YES1, YWHAE, ZFAND5, ZIC3, ZNF532
